Relations of Homo sapiens DEFB124 in curated interaction databases, through Pathway Commons

DEFB124 interacts with GJA1 (BioGRID) [PMID 35391932]; NCK2 (IntAct/BioGRID) [PMID 32296183]; PGRMC1 (IntAct/BioGRID) [PMID 32296183].